Activation Of SMO R-HSA-5635838
Homo sapiens, Enrichr library Reactome 2022

Set type: genes taking part in a curated pathway
Resource: https://reactome.org/download-data

Genes (18):
- BOC (BOC cell adhesion associated, oncogene regulated)
- IHH (Indian hedgehog signaling molecule)
- KIF3A (kinesin family member 3A)
- DHH (desert hedgehog signaling molecule)
- DRC4 (dynein regulatory complex subunit 4)
- EVC2 (EvC ciliary complex subunit 2)
- SHH (sonic hedgehog signaling molecule)
- ARRB1 (arrestin beta 1)
- EFCAB7 (EF-hand calcium binding domain 7)
- CDON (cell adhesion associated, oncogene regulated)
- ARRB2 (arrestin beta 2)
- GRK2 (G protein-coupled receptor kinase 2)
- IQCE (IQ motif containing E)
- CSNK1A1 (casein kinase 1 alpha 1)
- EVC (EvC ciliary complex subunit 1)
- GAS1 (growth arrest specific 1)
- SMOX (spermine oxidase)
- PTCH1 (patched 1)
